GO term: microtubule stabilizing activity
Species: Gallus gallus
Database: Gene Ontology annotations
Description: A protein-containing complex stabilizing activity that prevents dissociation of microtubules.
Identifier: GO:0140778
Parent terms: is a protein-containing complex stabilizing activity
Aspect: molecular function
Evidence codes: IBA biological aspect of ancestor; IEA electronic annotation

Genes annotated directly (5):
- LIMA1 (LIM domain and actin binding 1): enables, IEA
- MAP2 (microtubule associated protein 2): enables, IBA
- MAP4 (microtubule associated protein 4): enables, IBA
- MAP7D2 (MAP7 domain containing 2): enables, IEA
- MAPT (microtubule associated protein tau): enables, IBA
